Organism: Mus musculus
Source: NCI-Nature Pathway Interaction Database, Enrichment Map gene sets
Note: members projected from human orthologs

Genes (5):
- Map2k1 (mitogen-activated protein kinase kinase 1)
- Mapk1 (mitogen-activated protein kinase 1)
- Pde3b (phosphodiesterase 3B, cGMP-inhibited)
- Pik3cg (phosphatidylinositol-4,5-bisphosphate 3-kinase catalytic subunit gamma)
- Pik3r6 (phosphoinositide-3-kinase regulatory subunit 6)

Pathway: Class IB PI3K non-lipid kinase events
